Ritonavir Induced Cardiovascular Dysfunction
Homo sapiens, Enrichr library Elsevier Pathway Collection

Set type: genes taking part in a curated pathway
Resource: http://www.transgene.ru/disease-pathways/

Genes (9):
NOS3 PPP1CA HSP90AA1 PPP1R12A TPM1 TNNT2 RYR2 TNNI3 GUCY1A1
